# negative regulation of protein processing involved in protein targeting to mitochondrion (GO:1903217)

Organism: Homo sapiens
Source: miEAA, GO Annotations indirect mature

microRNAs (4):
hsa-miR-205-5p, hsa-miR-335-5p, hsa-miR-582-3p, hsa-miR-582-5p
